CDK4 (cyclin dependent kinase 4)
Homo sapiens, KEA3, BioGRID 2021 library

Content: binding partners from BioGRID

Interacting proteins (232):
PIAS1, USP17L2, MYC, CCNE1, PRKDC, GATA2, SHOX2, WDR77, BCL11A, H1-3, AKT1, OGFR, MAP2K5, GRM1, CUL4A, MYOD1, SENP3, CDKN2A, CDKN1B, INCA1, OTX2, MTMR14, ARAF, TRIM28, LIMK2,
ZBTB16, MAPK14, HDAC1, IQGAP1, RFC1, HSP90AB1, PTPN21, TOP1, WDR33, HIF1A, RAF1, TMEM126A, CUL4B, MARCKS, ZNFX1, PRMT5, SMAD2, HOOK1, H1-0, IGF1R, RCAN3, EGLN2, VSIG8, LARP7, FBXL6,
H1-1, MTMR8, CDK13, CIB1, ARRB2, IRF8, RPRM, IFT38, IKBKG, FZR1, OGFRL1, CDK4, UBTF, E2F4, RELA, ANKRA2, CCAR2, PTEN, VTN, ARID4A, EIF1AX, CAPNS1, CCND3, MAP2K3, ZNF335,
SERTAD1, APC, RPA2, PPP2R1A, VHL, CDC37, SP1, ZC3H14, RPA1, CDC7, FNIP1, DBNL, COPS5, PGD, LNX2, SETDB1, CDKN2D, SMTN, SMC1A, PSMA6, SKP2, BAG6, ZNF655, CNTN2, SORBS1,
DDAH2, LYN, MDM4, PPP1CA, SPOP, BECN1, PTMA, PAQR4, GUSB, HSPA8, ASPM, RPL34, BRCA1, POLD1, GEMIN4, COPS6, TK1, SLBP, DNAJC9, CDK5R1, FASN, IL15RA, CHEK2, CDKN2C, OGDHL,
CDC6, UBXN1, HRAS, CNOT7, EIF4EBP2, HSP90AB3P, CCNA2, ATXN3, HMGXB3, PPP2R1B, UCHL1, QARS, PSMD9, NUP133, APLP1, PSMD10, KDELR2, CD44, PGRMC1, TRAP1, NCOA2, RB1, RASSF1, VCP, YBX3,
UHRF2, BIRC5, SNCA, UBE3A, FKBP5, NF2, LMBR1L, CCND2, HSP90AA5P, TSC1, SMC3, PLK1, SAP25, EPHA2, ARNT, EGLN3, HEXIM1, VTA1, HSP90AB4P, PCNA, UBXN10, LATS2, MZF1, CEBPA, RECQL4,
GFER, CDKN1C, SKP1, CDKN1A, CDK6, CDT1, RBL2, ANXA7, TP53, JAK3, HSP90AA1, FGFR4, LUC7L2, PHB1, RBL1, STK11, PDGFRA, DUSP9, TSPYL2, MAP3K5, MCM2, ZNF219, GLI1, IKZF3, FBXO4,
CEP135, GLIS2, NTRK1, SMAD3, TRMT2A, HGF, CUL3, ATP5F1B, FOXM1, FNIP2, KLHL32, TEAD2, CAMK1, ZNF101, APP, BIRC3, PKM, CUL1, PTPN1, CDKN2B, MET, DAZAP2, SOX2, ACTR3B, TARDBP,
TERT, STUB1, CCND1, ANKRD12, BCL2, MAPRE2, ERBB2
